# Abnormality of body mass index

Organism: Homo sapiens
Source: Human Phenotype Ontology gene annotations

Anomaly in the weight-to-height squared ratio, calculated by dividing the individual's weight in kilograms by the square of the individual's height in meters and used as an indicator of obesity and underweight compared to averages.

Genes in whose patients this phenotype was looked for and not seen (1):
- KCNJ11 (potassium inwardly rectifying channel subfamily J member 11): maturity-onset diabetes of the young type 13 (OMIM:616329, 0/4)

Further genes annotated to more specific terms (30):
- ANKH (ANKH inorganic pyrophosphate transport regulator)
- CEACAM3 (CEA cell adhesion molecule 3)
- CEACAM6 (CEA cell adhesion molecule 6)
- CFTR (CF transmembrane conductance regulator)
- CLCA4 (chloride channel accessory 4)
- CORIN (corin, serine peptidase)
- DCTN4 (dynactin subunit 4)
- EDNRA (endothelin receptor type A)
- FLT1 (fms related receptor tyrosine kinase 1)
- GCLC (glutamate-cysteine ligase catalytic subunit)
- GSTM3 (glutathione S-transferase mu 3)
- HFE (homeostatic iron regulator)
- HMOX1 (heme oxygenase 1)
- HTT (huntingtin)
- KCNN4 (potassium calcium-activated channel subfamily N member 4)
- MIF (macrophage migration inhibitory factor)
- SERPINA1 (serpin family A member 1)
- SLC11A1 (solute carrier family 11 member 1)
- SLC16A2 (solute carrier family 16 member 2)
- SLC25A13 (solute carrier family 25 member 13)
- SLC26A9 (solute carrier family 26 member 9)
- SLC2A3 (solute carrier family 2 member 3)
- SLC6A14 (solute carrier family 6 member 14)
- SLC9A3 (solute carrier family 9 member A3)
- STOX1 (storkhead box 1)
- STX1A (syntaxin 1A)
- TGFB1 (transforming growth factor beta 1)
- THOC2 (THO complex subunit 2)
- THRA (thyroid hormone receptor alpha)
- TNFRSF11B (TNF receptor superfamily member 11b)

Identifier: HP:0045081
Synonyms: Abnormal BMI; Abnormal body mass index
Parent terms: is a Abnormality of body weight
Child terms with annotated genes: Increased body mass index (5); Decreased body mass index (25)
